Phenotype: Seizure (part 6 of 7)
Species: Homo sapiens
Database: Human Phenotype Ontology gene annotations
Description: A seizure is an intermittent abnormality of nervous system physiology characterized by a transient occurrence of signs and/or symptoms due to abnormal excessive or synchronous neuronal activity in the brain.
Identifier: HP:0001250
Synonyms: Epileptic seizure; Seizures
Parent terms: is a Abnormal nervous system physiology
Child terms with annotated genes: Bilateral tonic-clonic seizure (437); Status epilepticus (230); Generalized-onset seizure (403); Focal-onset seizure (389); Symptomatic seizures (40); Dialeptic seizure (277); Reflex seizure (26); Motor seizure (502); Nocturnal seizures (22); Neonatal seizure (12); Infection-related seizure (172); Non-motor seizure (221)

Genes with this phenotype in their diseases, continued:
- RET: Haddad syndrome (ORPHA:99803, frequent)
- RFT1: RFT1-CDG (ORPHA:244310, obligate); RFT1-congenital disorder of glycosylation (OMIM:612015, 4/4)
- RHOBTB2: Early infantile developmental and epileptic encephalopathy (ORPHA:1934, obligate); Alternating hemiplegia of childhood (ORPHA:2131, frequent); developmental and epileptic encephalopathy, 64 (OMIM:618004, 10/10)
- RMND1: combined oxidative phosphorylation defect type 11 (OMIM:614922)
- RNASEH2A: Aicardi-Goutières syndrome (ORPHA:51, frequent); Aicardi-Goutieres syndrome 4 (OMIM:610333)
- RNASEH2B (ribonuclease H2 subunit B): Aicardi-Goutières syndrome (ORPHA:51, frequent)
- RNASEH2C: Aicardi-Goutières syndrome (ORPHA:51, frequent)
- RNASET2 (ribonuclease T2): cystic leukoencephalopathy without megalencephaly (OMIM:612951, 5/7)
- RNF125: Tenorio syndrome (OMIM:616260, 1/6)
- RNF13: developmental and epileptic encephalopathy, 73 (OMIM:618379, 3/3); RNF13-related severe early-onset epileptic encephalopathy (ORPHA:544503, frequent)
- RNF2: Luo-Schoch-Yamamoto syndrome (OMIM:619460, 2/2)
- RNF213 (ring finger protein 213): Moyamoya disease (ORPHA:2573, frequent)
- RNF220: leukodystrophy, hypomyelinating, 23, with ataxia, deafness, liver dysfunction, and dilated cardiomyopathy (OMIM:619688, 1/9)
- RNU4-2: neurodevelopmental disorder with hypotonia, brain anomalies, distinctive facies, and absent language (OMIM:620851, 45/60)
- RNU4ATAC: microcephalic osteodysplastic primordial dwarfism type I (OMIM:210710, 1/10); Microcephalic osteodysplastic primordial dwarfism types I and III (ORPHA:2636, very frequent)
- RNU5B-1: neurodevelopmental disorder with seizures and joint laxity (OMIM:621302, 1/11)
- RNU7-1: Aicardi-Goutières syndrome (ORPHA:51, frequent); Aicardi-Goutieres syndrome 9 (OMIM:619487, 3/16)
- ROBO1: Pituitary stalk interruption syndrome (ORPHA:95496, occasional)
- ROBO3: Horizontal gaze palsy with progressive scoliosis (ORPHA:2744, occasional)
- ROGDI: Amelocerebrohypohidrotic syndrome (ORPHA:1946, very frequent); amelocerebrohypohidrotic syndrome (OMIM:226750, 4/4)
- RORA: intellectual developmental disorder with or without epilepsy or cerebellar ataxia (OMIM:618060, 9/16)
- RORB: epilepsy, idiopathic generalized, susceptibility to, 15 (OMIM:618357)
- RPE65: Leber congenital amaurosis (ORPHA:65, frequent)
- RPGRIP1: Leber congenital amaurosis (ORPHA:65, frequent)
- RPGRIP1L: Joubert syndrome with renal defect (ORPHA:220497, occasional); Joubert syndrome with hepatic defect (ORPHA:1454, occasional)
- RPIA: ribose-5-P isomerase deficiency (OMIM:608611)
- RPL10 (ribosomal protein L10): X-linked microcephaly-growth retardation-prognathism-cryptorchidism syndrome (ORPHA:435938, obligate); intellectual developmental disorder, X-linked, syndromic 35 (OMIM:300998, 4/5); X-linked intellectual disability-cerebellar hypoplasia-spondylo-epiphyseal dysplasia syndrome (ORPHA:459070, very frequent)
- RPS20 (ribosomal protein S20): Familial colorectal cancer Type X (ORPHA:440437, frequent)
- RPS6KA3: Symptomatic form of Coffin-Lowry syndrome in female carriers (ORPHA:276630, occasional); Coffin-Lowry syndrome (OMIM:303600); Coffin-Lowry syndrome (ORPHA:192, occasional)
- RPS6KC1: neurodevelopmental disorder with spasticity, thin corpus callosum, and decreased brain white matter (OMIM:621460, 7/12)
- RRAGD: hypomagnesemia 7, renal, with or without dilated cardiomyopathy (OMIM:620152, 2/8)
- RREB1: 22q11.2 deletion syndrome (ORPHA:567, occasional)
- RRM2B: mitochondrial DNA depletion syndrome 8a (OMIM:612075, 2/7); Autosomal dominant progressive external ophthalmoplegia (ORPHA:254892, very rare)
- RRP12: Bilateral striopallidodentate calcinosis (ORPHA:1980, frequent)
- RSRC1: intellectual developmental disorder, autosomal recessive 70 (OMIM:618402, 1/4)
- RTL1: Kagami-Ogata syndrome due to paternal uniparental disomy of chromosome 14 (ORPHA:96334, occasional)
- RTN2: hereditary spastic paraplegia 12 (OMIM:604805, 1/3); Autosomal dominant spastic paraplegia type 12 (ORPHA:100993)
- RTTN (rotatin): Microcephalic cortical malformations-short stature due to RTTN deficiency (ORPHA:468631, occasional); microcephalic primordial dwarfism due to RTTN deficiency (OMIM:614833, 4/4)
- RUBCN: Autosomal recessive cerebellar ataxia-epilepsy-intellectual disability syndrome due to RUBCN deficiency (ORPHA:404499, frequent); autosomal recessive spinocerebellar ataxia 15 (OMIM:615705, 2/3)
- RXYLT1: Walker-Warburg syndrome (ORPHA:899, occasional)
- RYR1: Exercise-induced malignant hyperthermia (ORPHA:466650, occasional)
- RYR2: catecholaminergic polymorphic ventricular tachycardia 1 (OMIM:604772)
- RYR3: congenital myopathy 20 (OMIM:620310, 1/2)
- SALL4: Duane retraction syndrome (ORPHA:233, occasional)
- SAMD9: MIRAGE syndrome (OMIM:617053, 1/11)
- SAMHD1: Aicardi-Goutières syndrome (ORPHA:51, frequent)
- SASS6: microcephaly 14, primary, autosomal recessive (OMIM:616402, 2/4)
- SAT1: Pediatric systemic lupus erythematosus (ORPHA:93552, occasional)
- SATB1: developmental delay with dysmorphic facies and dental anomalies (OMIM:619228, 22/36); KOHLSCHUTTER-TONZ SYNDROME-LIKE (OMIM:619229, 6/10)
- SATB2: SATB2-associated syndrome due to a pathogenic variant (ORPHA:576283, occasional); SATB2-associated syndrome due to a chromosomal rearrangement (ORPHA:251028, occasional); chromosome 2q32-q33 deletion syndrome (OMIM:612313)
- SC5D: Lathosterolosis (ORPHA:46059, frequent)
- SCAF4: Fliedner-Zweier syndrome (OMIM:620511, 7/11)
- SCAPER: Bardet-Biedl syndrome (ORPHA:110, occasional)
- SCLT1: Bardet-Biedl syndrome (ORPHA:110, occasional)
- SCN10A: Paroxysmal extreme pain disorder (ORPHA:46348, very frequent)
- SCN11A: Paroxysmal extreme pain disorder (ORPHA:46348, very frequent)
- SCN1A: Non-specific early-onset epileptic encephalopathy (ORPHA:442835, frequent); migraine, familial hemiplegic, 3 (OMIM:609634)
- SCN1B: developmental and epileptic encephalopathy, 52 (OMIM:617350); Early infantile developmental and epileptic encephalopathy (ORPHA:1934, obligate)
- SCN2A (sodium voltage-gated channel alpha subunit 2): Self-limited infantile epilepsy (ORPHA:306, frequent); Early infantile developmental and epileptic encephalopathy (ORPHA:1934, obligate); Alternating hemiplegia of childhood (ORPHA:2131, frequent); 1 more
- SCN3A (sodium voltage-gated channel alpha subunit 3): Non-specific early-onset epileptic encephalopathy (ORPHA:442835, frequent); developmental and epileptic encephalopathy, 62 (OMIM:617938, 6/6)
- SCN8A: Self-limited infantile epilepsy (ORPHA:306, frequent); Myoclonic epilepsy of infancy (ORPHA:86909, very frequent); Non-specific early-onset epileptic encephalopathy (ORPHA:442835, frequent)
- SCN9A: Paroxysmal extreme pain disorder (ORPHA:46348, very frequent)
- SCO1: mitochondrial complex IV deficiency, nuclear type 1 (OMIM:220110)
- SCO2 (synthesis of cytochrome C oxidase 2): cardioencephalomyopathy, fatal infantile, due to cytochrome c oxidase deficiency 1 (OMIM:604377, 4/5); mitochondrial complex IV deficiency, nuclear type 1 (OMIM:220110)
- SCYL2: arthrogryposis multiplex congenita 4, neurogenic, with agenesis of the corpus callosum (OMIM:618766, 4/4)
- SDCCAG8: Bardet-Biedl syndrome (ORPHA:110, occasional)
- SDHA: Isolated succinate-CoQ reductase deficiency (ORPHA:3208, occasional); mitochondrial complex II deficiency, nuclear type 1 (OMIM:252011)
- SDHAF1: Isolated succinate-CoQ reductase deficiency (ORPHA:3208, occasional)
- SDHB: Isolated succinate-CoQ reductase deficiency (ORPHA:3208, occasional)
- SDHD: Mitochondrial Complex II Deficiency Nuclear Type 3 (OMIM:619167, 1/1); Isolated succinate-CoQ reductase deficiency (ORPHA:3208, occasional)
- SEC24C: 22q11.2 deletion syndrome (ORPHA:567, occasional)
- SEL1L (SEL1L adaptor subunit of SYVN1 ubiquitin ligase): progressive ataxia absent speech neurodevelopmental disorder with poor growth and dysmorphic facies (OMIM:621067, 1/3)
- SELENOI: Autosomal recessive complex spastic paraplegia due to Kennedy pathway dysfunction (ORPHA:506353, frequent)
- SEMA3A: Kallmann syndrome (ORPHA:478, occasional)
- SEMA4A (semaphorin 4A): Familial colorectal cancer Type X (ORPHA:440437, frequent)
- SEMA6B: epilepsy, progressive myoclonic, 11 (OMIM:618876, 4/4)
- SEPSECS: pontocerebellar hypoplasia type 2D (OMIM:613811, 3/3); Pontocerebellar hypoplasia type 2 (ORPHA:2524, very frequent)
- SERAC1: 3-methylglutaconic aciduria with deafness, encephalopathy, and Leigh-like syndrome (OMIM:614739, occasional); MEGDEL syndrome (ORPHA:352328, frequent)
- SERPINI1: familial encephalopathy with neuroserpin inclusion bodies (OMIM:604218)
- SET: intellectual developmental disorder, autosomal dominant 58 (OMIM:618106, 1/5)
- SETBP1: Schinzel-Giedion syndrome (ORPHA:798, frequent); intellectual developmental disorder, autosomal dominant 29 (OMIM:616078, 7/33); Schinzel-Giedion midface retraction syndrome (OMIM:269150)
- SETD1A: neurodevelopmental disorder with speech impairment and dysmorphic facies (OMIM:619056, 3/15)
- SETD2: Rabin-Pappas syndrome (OMIM:620155, 7/12); Luscan-Lumish syndrome (OMIM:616831)
- SETD5: Distal deletion 3p syndrome (ORPHA:1620, occasional)
- SGPL1: nephrotic syndrome 14 (OMIM:617575)
- SGSH (N-sulfoglucosamine sulfohydrolase): mucopolysaccharidosis type 3A (OMIM:252900, 53/80)
- SGSM3: autosomal recessive intellectual developmental disorder 84 (OMIM:620401, 1/1)
- SH2B1: Distal 16p11.2 microdeletion syndrome (ORPHA:261222, frequent); Proximal 16p11.2 microdeletion syndrome (ORPHA:261197, occasional)
- SHANK3: Phelan-McDermid syndrome (OMIM:606232, 4/13)
- SHH: Semilobar holoprosencephaly (ORPHA:220386, frequent); Microform holoprosencephaly (ORPHA:280200, occasional); Midline interhemispheric variant of holoprosencephaly (ORPHA:93926, frequent); 2 more
- SHQ1 (SHQ1, H/ACA ribonucleoprotein assembly factor): neurodevelopmental disorder with dystonia and seizures (OMIM:619922, 3/3)
- SHROOM4: X-linked intellectual disability, Stocco Dos Santos type (ORPHA:85288, frequent)
- SIK1: Early infantile developmental and epileptic encephalopathy (ORPHA:1934, obligate); developmental and epileptic encephalopathy, 30 (OMIM:616341, 6/6)
- SIK3: spondyloepimetaphyseal dysplasia, Krakow type (OMIM:618162, 1/2)
- SIM1 (SIM bHLH transcription factor 1): SIM1-related Prader-Willi-like syndrome (ORPHA:398079, occasional)
- SIN3A: chromosome 15q24 deletion syndrome (OMIM:613406, 7/40); SIN3-related intellectual disability syndrome due to a point mutation (ORPHA:500166, occasional)
- SIN3B: SIN3-related intellectual disability syndrome due to a point mutation (ORPHA:500166, occasional)
- SIX3 (SIX homeobox 3): Semilobar holoprosencephaly (ORPHA:220386, frequent); holoprosencephaly 2 (OMIM:157170); Microform holoprosencephaly (ORPHA:280200, occasional); 3 more
- SKI (SKI proto-oncogene): 1p36 deletion syndrome (ORPHA:1606, frequent)
- SLC12A1: Bartter disease type 1 (OMIM:601678)
- SLC12A3: Gitelman syndrome (OMIM:263800, very rare)
- SLC12A5: epilepsy, idiopathic generalized, susceptibility to, 14 (OMIM:616685, 9/9); developmental and epileptic encephalopathy, 34 (OMIM:616645)
- SLC12A6: Corpus callosum agenesis-neuronopathy syndrome (ORPHA:1496, very frequent); agenesis of the corpus callosum with peripheral neuropathy (OMIM:218000, 1/3)
- SLC13A5: Non-specific early-onset epileptic encephalopathy (ORPHA:442835, frequent); Amelocerebrohypohidrotic syndrome (ORPHA:1946, very frequent)
- SLC16A2: Allan-Herndon-Dudley syndrome (ORPHA:59, occasional)
- SLC17A5: Salla disease (OMIM:604369); free sialic acid storage disease, infantile form (OMIM:269920)
- SLC19A1: immunodeficiency 114 (OMIM:620603, 1/4)
- SLC19A2: thiamine-responsive megaloblastic anemia syndrome (OMIM:249270, occasional)
- SLC19A3: Infantile spasms-psychomotor retardation-progressive brain atrophy-basal ganglia disease syndrome (ORPHA:263410, frequent); biotin-responsive basal ganglia disease (OMIM:607483, 10/15)
- SLC1A2: Non-specific early-onset epileptic encephalopathy (ORPHA:442835, frequent)
- SLC1A3: Episodic ataxia type 6 (ORPHA:209967, occasional); Alternating hemiplegia of childhood (ORPHA:2131, frequent); episodic ataxia type 6 (OMIM:612656)
- SLC1A4: spastic tetraplegia-thin corpus callosum-progressive postnatal microcephaly syndrome (OMIM:616657, occasional)
- SLC20A2: Bilateral striopallidodentate calcinosis (ORPHA:1980, frequent); basal ganglia calcification, idiopathic, 1 (OMIM:213600, 2/8)
- SLC25A1: D,L-2-hydroxyglutaric aciduria (OMIM:615182, 12/12)
- SLC25A12: developmental and epileptic encephalopathy, 39 (OMIM:612949, 2/2)
- SLC25A13: Citrullinemia type II (ORPHA:247585, frequent)
- SLC25A15: Hyperornithinemia-hyperammonemia-homocitrullinuria syndrome (ORPHA:415, occasional)
- SLC25A20: Carnitine-acylcarnitine translocase deficiency (ORPHA:159, occasional); carnitine-acylcarnitine translocase deficiency (OMIM:212138)
- SLC25A22: Early infantile developmental and epileptic encephalopathy (ORPHA:1934, obligate); developmental and epileptic encephalopathy, 3 (OMIM:609304, 4/4)
- SLC25A4: Autosomal dominant progressive external ophthalmoplegia (ORPHA:254892, very rare); mitochondrial DNA depletion syndrome 12A (cardiomyopathic type), autosomal dominant (OMIM:617184, 2/7)
- SLC25A42: metabolic crises, recurrent, with variable encephalomyopathic features and neurologic regression (OMIM:618416, very rare)
- SLC25A46: Pontocerebellar hypoplasia type 1 (ORPHA:2254, occasional)
- SLC2A1: childhood onset GLUT1 deficiency syndrome 2 (OMIM:612126, 2/4); encephalopathy due to GLUT1 deficiency (OMIM:606777, 3/3); Hereditary cryohydrocytosis with reduced stomatin (ORPHA:168577, frequent); 4 more
- SLC2A3: Huntington disease (ORPHA:399, frequent)
- SLC31A1: neurodegeneration and seizures due to copper transport defect (OMIM:620306, 1/1)
- SLC32A1: Early infantile developmental and epileptic encephalopathy (ORPHA:1934, obligate); generalized epilepsy with febrile seizures plus, type 12 (OMIM:620755, 1/1)
- SLC33A1: Autosomal dominant spastic paraplegia type 42 (ORPHA:171863); Huppke-Brendel syndrome (OMIM:614482, 2/5)
- SLC35A1: SLC35A1-congenital disorder of glycosylation (OMIM:603585)
- SLC35A2 (solute carrier family 35 member A2): SLC35A2-congenital disorder of glycosylation (OMIM:300896, 6/7); SLC35A2-CDG (ORPHA:356961, very frequent)
- SLC35C1: Leukocyte adhesion deficiency type II (ORPHA:99843, frequent)
- SLC38A3: Non-specific early-onset epileptic encephalopathy (ORPHA:442835, frequent)
- SLC39A8: SLC39A8-CDG (ORPHA:468699, frequent); SLC39A8-CDG (OMIM:616721, 2/8)
- SLC3A1: 2p21 microdeletion syndrome (ORPHA:163693, frequent)
- SLC45A1: intellectual developmental disorder with neuropsychiatric features (OMIM:617532)
- SLC46A1: hereditary folate malabsorption (OMIM:229050); Hereditary folate malabsorption (ORPHA:90045, frequent)
- SLC4A10 (solute carrier family 4 member 10): neurodevelopmental disorder with hypotonia and characteristic brain abnormalities (OMIM:620746, 3/12)
- SLC5A6: neurodegeneration, infantile-onset, biotin-responsive (OMIM:618973, 1/2)
- SLC6A17: intellectual developmental disorder, autosomal recessive 48 (OMIM:616269, 1/3)
- SLC6A19: Hartnup disease (OMIM:234500); Hartnup disease (ORPHA:2116, occasional)
- SLC6A5: Hereditary hyperekplexia (ORPHA:3197, occasional)
- SLC6A8: creatine transporter deficiency (OMIM:300352); X-linked creatine transporter deficiency (ORPHA:52503, very frequent)
- SLC9A6: Christianson syndrome (ORPHA:85278, frequent); Christianson syndrome (OMIM:300243, 11/11)
- SLITRK2: intellectual developmental disorder, X-linked 111 (OMIM:301107, 3/8)
- SMAD2: congenital heart defects, multiple types, 8, with or without heterotaxy (OMIM:619657, 1/4)
- SMAD4: Hereditary hemorrhagic telangiectasia (ORPHA:774, occasional); Myhre syndrome (OMIM:139210); juvenile polyposis/hereditary hemorrhagic telangiectasia syndrome (OMIM:175050, 1/1)
- SMARCA2: intellectual disability-sparse hair-brachydactyly syndrome (OMIM:601358, 3/3); Nicolaides-Baraitser syndrome (ORPHA:3051, frequent); blepharophimosis-impaired intellectual development syndrome (OMIM:619293, 3/14)
- SMARCA4: Coffin-Siris syndrome (ORPHA:1465, frequent); intellectual disability, autosomal dominant 16 (OMIM:614609, 2/12)
- SMARCAL1: Schimke immuno-osseous dysplasia (ORPHA:1830, frequent)
- SMARCB1 (SWI/SNF related BAF chromatin remodeling complex subunit B1): Coffin-Siris syndrome (ORPHA:1465, frequent); intellectual disability, autosomal dominant 15 (OMIM:614608, 2/4); Meningioma (ORPHA:2495, frequent); 2 more
- SMARCC2: Coffin-Siris syndrome 8 (OMIM:618362, 4/15); Coffin-Siris syndrome (ORPHA:1465, frequent)
- SMARCD1: Coffin-Siris syndrome (ORPHA:1465, frequent)
- SMARCE1: Coffin-Siris syndrome 5 (OMIM:616938, occasional); Coffin-Siris syndrome (ORPHA:1465, frequent); Meningioma (ORPHA:2495, frequent)
- SMC1A: Semilobar holoprosencephaly (ORPHA:220386, frequent); Cornelia de Lange syndrome 2 (OMIM:300590, occasional); developmental and epileptic encephalopathy, 85, with or without midline brain defects (OMIM:301044, 10/10); 2 more
- SMC3: Cornelia de Lange syndrome 3 (OMIM:610759, 3/12); Cornelia de Lange syndrome (ORPHA:199, occasional)
- SMC5: Atelis syndrome 2 (OMIM:620185, 1/4)
- SMCHD1: Facioscapulohumeral dystrophy (ORPHA:269, occasional)
- SMG9: heart and brain malformation syndrome (OMIM:616920, 1/3)
- SMO (smoothened, frizzled class receptor): Meningioma (ORPHA:2495, frequent)
- SMPD1 (sphingomyelin phosphodiesterase 1): Chronic neurovisceral acid sphingomyelinase deficiency (ORPHA:618891, occasional)
- SMPD4: neurodevelopmental disorder with microcephaly, arthrogryposis, and structural brain anomalies (OMIM:618622, 10/17)
- SMS: intellectual developmental disorder, X-linked, syndromic, Snyder-Robinson type (OMIM:309583)
- SNAP29: CEDNIK syndrome (ORPHA:66631, occasional)
- SNF8: developmental and epileptic encephalopathy 115 (OMIM:620783, 2/4)
- SNHG14: Prader-Willi syndrome (OMIM:176270, 31/154)
- SNIP1: psychomotor retardation, epilepsy, and craniofacial dysmorphism (OMIM:614501, 37/37)
- SNORD115-1: Prader-Willi syndrome (OMIM:176270, 31/154)
- SNORD116-1: Prader-Willi syndrome (OMIM:176270, 31/154)
- SNORD118: Leukoencephalopathy with calcifications and cysts (ORPHA:542310, frequent); leukoencephalopathy with calcifications and cysts (OMIM:614561, 16/40)
- SNRPN: Prader-Willi syndrome due to paternal deletion of 15q11q13 type 2 (ORPHA:177904, occasional); Prader-Willi syndrome due to paternal deletion of 15q11q13 type 1 (ORPHA:177901, occasional); Prader-Willi syndrome due to translocation (ORPHA:177907, occasional); 3 more
- SNX14: Intellectual disability-coarse face-macrocephaly-cerebellar hypotrophy syndrome (ORPHA:397709, occasional); autosomal recessive spinocerebellar ataxia 20 (OMIM:616354, 8/22)
- SON: ZTTK syndrome (OMIM:617140, 11/20)
- SORL1: Early-onset autosomal dominant Alzheimer disease (ORPHA:1020, very frequent)
- SOX10: Peripheral demyelinating neuropathy-central dysmyelinating leukodystrophy-Waardenburg syndrome-Hirschsprung disease (ORPHA:163746, very frequent); PCWH syndrome (OMIM:609136, 1/3); Kallmann syndrome (ORPHA:478, occasional)
- SOX11: Coffin-Siris syndrome (ORPHA:1465, frequent)
- SOX2: Septo-optic dysplasia spectrum (ORPHA:3157, frequent)
- SOX3: Septo-optic dysplasia spectrum (ORPHA:3157, frequent)
- SOX4: Coffin-Siris syndrome (ORPHA:1465, frequent)
- SOX5: Large/giant congenital melanocytic nevus (ORPHA:626, occasional); Developmental and speech delay due to SOX5 deficiency (ORPHA:313892, occasional)
- SOX9: campomelic dysplasia (OMIM:114290, 1/5)
- SPAST: Autosomal dominant spastic paraplegia type 4 (ORPHA:100985, very rare)
- SPATA7: Leber congenital amaurosis (ORPHA:65, frequent)
- SPEN: 1p36 deletion syndrome (ORPHA:1606, frequent); Radio-Tartaglia syndrome (OMIM:619312, 19/64)
- SPG11: Autosomal recessive spastic paraplegia type 11 (ORPHA:2822, occasional)
- SPOP: Nabais Sa-de Vries Syndrome, Type 2 (OMIM:618829, 2/4)
- SPP1: Systemic lupus erythematosus (ORPHA:536, occasional); Pediatric systemic lupus erythematosus (ORPHA:93552, occasional)
- SPR: Dopa-responsive dystonia due to sepiapterin reductase deficiency (ORPHA:70594, occasional); dopa-responsive dystonia due to sepiapterin reductase deficiency (OMIM:612716)
- SPRED1: Legius syndrome (ORPHA:137605, very rare)
- SPRY4: Kallmann syndrome (ORPHA:478, occasional)
- SPTAN1 (spectrin alpha, non-erythrocytic 1): developmental and epileptic encephalopathy, 5 (OMIM:613477, 3/3); spastic paraplegia 91, autosomal dominant, with or without cerebellar ataxia (OMIM:620538, 4/28); DEVELOPMENTAL DELAY WITH OR WITHOUT EPILEPSY (OMIM:620540, 1/1)
- SPTBN1 (spectrin beta, non-erythrocytic 1): developmental delay, impaired speech, and behavioral abnormalities (OMIM:619475, 9/24)
- SPTBN4: neurodevelopmental disorder with hypotonia, neuropathy, and deafness (OMIM:617519, very rare)
- SPTSSA: spastic paraplegia 90B, autosomal recessive (OMIM:620417, 1/1)
- SRCAP (Snf2 related CREBBP activator protein): developmental delay, hypotonia, musculoskeletal defects, and behavioral abnormalities (OMIM:619595, 3/32); Floating-Harbor syndrome (ORPHA:2044, occasional)
- SRD5A3: SRD5A3-CDG (ORPHA:324737, occasional)
- SRPX2: Rolandic epilepsy-speech dyspraxia syndrome (ORPHA:163721, very frequent); rolandic epilepsy, impaired intellectual development, and speech dyspraxia, X-linked (OMIM:300643); Bilateral perisylvian polymicrogyria (ORPHA:98889, frequent)
- SRSF1: neurodevelopmental disorder with dysmorphic facies and behavioral abnormalities (OMIM:620489, 3/17)
- SSR4: SSR4-CDG (ORPHA:370927, frequent); SSR4-congenital disorder of glycosylation (OMIM:300934, 5/9)
- STAG1: STAG1-related intellectual disability-facial dysmorphism-gastroesophageal reflux syndrome (ORPHA:502434, frequent); intellectual developmental disorder, autosomal dominant 47 (OMIM:617635, 7/17)
- STAG2: Xq25 microduplication syndrome (ORPHA:521258, frequent); Semilobar holoprosencephaly (ORPHA:220386, frequent); Alobar holoprosencephaly (ORPHA:93925, frequent); 1 more
- STAMBP: microcephaly-capillary malformation syndrome (OMIM:614261)
- STAT2 (signal transducer and activator of transcription 2): pseudo-TORCH syndrome 3 (OMIM:618886, 1/2)
- STAT4: Behçet disease (ORPHA:117, occasional); Systemic lupus erythematosus (ORPHA:536, occasional); Pediatric systemic lupus erythematosus (ORPHA:93552, occasional)
- STEEP1 (STING1 ER exit protein 1): intellectual developmental disorder, X-linked 107 (OMIM:301013, 1/6)
- STIL: Semilobar holoprosencephaly (ORPHA:220386, frequent); Midline interhemispheric variant of holoprosencephaly (ORPHA:93926, frequent); Lobar holoprosencephaly (ORPHA:93924, occasional); 1 more
- STRADA: Polyhydramnios-megalencephaly-symptomatic epilepsy syndrome (ORPHA:500533, very frequent); polyhydramnios, megalencephaly, and symptomatic epilepsy (OMIM:611087)
- STS: Syndromic recessive X-linked ichthyosis (ORPHA:281090, occasional)
- STT3A: STT3A-congenital disorder of glycosylation (OMIM:615596, 2/2); STT3A-CDG (ORPHA:370921, obligate)
- STT3B: STT3B-CDG (ORPHA:370924, obligate); STT3B-congenital disorder of glycosylation (OMIM:615597, 1/1)
- STUB1: Autosomal recessive cerebellar ataxia due to STUB1 deficiency (ORPHA:412057, very rare)
- STX11: familial hemophagocytic lymphohistiocytosis 4 (OMIM:603552, 1/14); Familial hemophagocytic lymphohistiocytosis (ORPHA:540, occasional)
- STXBP1: STXBP1-related developmental and epileptic encephalopathy (ORPHA:599373, frequent); 9q33.3q34.11 microdeletion syndrome (ORPHA:495818, very frequent)
- STXBP2: Familial hemophagocytic lymphohistiocytosis (ORPHA:540, occasional)
- SUCLA2: Mitochondrial DNA depletion syndrome, encephalomyopathic form with methylmalonic aciduria (ORPHA:1933, very frequent); mitochondrial DNA depletion syndrome, encephalomyopathic form with methylmalonic aciduria (OMIM:612073)
- SUCLG1: Fatal infantile lactic acidosis with methylmalonic aciduria (ORPHA:17, occasional)
- SUFU: Microform holoprosencephaly (ORPHA:280200, occasional); Meningioma (ORPHA:2495, frequent); Isolated Joubert syndrome (ORPHA:475, occasional)
- SUMF1: Multiple sulfatase deficiency (ORPHA:585, frequent)
- SUPT16H: 14q11.2 microduplication syndrome (ORPHA:261229, occasional)
- SURF1: mitochondrial complex IV deficiency, nuclear type 1 (OMIM:220110)
- SVBP: neurodevelopmental disorder with ataxia, hypotonia, and microcephaly (OMIM:618569, 3/8)
- SYN1 (synapsin I): X-linked epilepsy-learning disabilities-behavior disorders syndrome (ORPHA:85294, very frequent); epilepsy, X-linked 1, with variable learning disabilities and behavior disorders (OMIM:300491)
- SYNGAP1: intellectual developmental disorder, autosomal dominant 5 (OMIM:612621, 4/6); Non-specific early-onset epileptic encephalopathy (ORPHA:442835, frequent)
- SYNJ1: Atypical juvenile parkinsonism (ORPHA:391411, frequent); Non-specific early-onset epileptic encephalopathy (ORPHA:442835, frequent); developmental and epileptic encephalopathy, 53 (OMIM:617389, 7/7)
- SYP: intellectual developmental disorder, X-linked 96 (OMIM:300802, occasional)
- SZT2: Non-specific early-onset epileptic encephalopathy (ORPHA:442835, frequent)
- TACO1 (translational activator of cytochrome c oxidase I): mitochondrial complex IV deficiency, nuclear type 1 (OMIM:220110)
- TACR3: Kallmann syndrome (ORPHA:478, occasional)
- TAF1: intellectual developmental disorder, X-linked, syndromic 33 (OMIM:300966, 1/10); X-linked intellectual disability-global development delay-facial dysmorphism-sacral caudal remnant syndrome (ORPHA:480907, occasional)
- TANC2: intellectual developmental disorder with autistic features and language delay, with or without seizures (OMIM:618906, 11/20)
- TANGO2: recurrent metabolic encephalomyopathic crises-rhabdomyolysis-cardiac arrhythmia-intellectual disability syndrome (OMIM:616878, 9/12); Recurrent metabolic encephalomyopathic crises-rhabdomyolysis-cardiac arrhythmia-intellectual disability syndrome (ORPHA:480864, frequent)
- TAOK1: developmental delay with or without intellectual impairment or behavioral abnormalities (OMIM:619575, 1/8)
- TARS2: combined oxidative phosphorylation defect type 21 (OMIM:615918, 1/1)
- TASP1: Suleiman-El-Hattab syndrome (OMIM:618950, 2/4)
- TAT: Tyrosinemia type 2 (ORPHA:28378, occasional)
- TBC1D20 (TBC1 domain family member 20): Warburg micro syndrome 4 (OMIM:615663, 2/7); Micro syndrome (ORPHA:2510, occasional)
- TBC1D24: Rolandic epilepsy-paroxysmal exercise-induced dystonia-writer's cramp syndrome (ORPHA:163727, occasional); Myoclonic epilepsy of infancy (ORPHA:86909, very frequent); familial infantile myoclonic epilepsy (OMIM:605021, 4/4); 1 more
- TBC1D2B: neurodevelopmental disorder with seizures and gingival overgrowth (OMIM:619323, 4/4)
- TBCD: early-onset progressive diffuse brain atrophy-microcephaly-muscle weakness-optic atrophy syndrome (OMIM:617193, 6/7)
- TBCE (tubulin folding cofactor E): hypoparathyroidism-retardation-dysmorphism syndrome (OMIM:241410, 1/1); autosomal recessive Kenny-Caffey syndrome (OMIM:244460); Sanjad-Sakati syndrome (ORPHA:2323, very frequent); 2 more
- TBCK: hypotonia, infantile, with psychomotor retardation and characteristic facies 3 (OMIM:616900, 26/37); TBCK-related encephalopathy-severe hypotonia-craniofacial dysmorphism syndrome (ORPHA:488632, frequent)
- TBK1: Herpes simplex virus encephalitis (ORPHA:1930, frequent); autoinflammation with arthritis and vasculitis (OMIM:620880, 3/3); encephalopathy, acute, infection-induced (herpes-specific), susceptibility to, 8 (OMIM:617900)
- TBL1XR1: Pierpont syndrome (OMIM:602342, occasional); intellectual developmental disorder, autosomal dominant 41 (OMIM:616944, occasional)
- TBP: spinocerebellar ataxia type 17 (OMIM:607136)
- TBR1: Developmental delay-language impairment-dopa responsive dystonia-parkinsonism syndrome due to 2q24 microdeletion (ORPHA:1617, very frequent)
- TBX1: 22q11.2 deletion syndrome (ORPHA:567, occasional); 22q11.2 duplication syndrome (ORPHA:1727, occasional); DiGeorge syndrome (OMIM:188400, 31/78)
- TBX19: congenital isolated adrenocorticotropic hormone deficiency (OMIM:201400)
- TCEAL1: neurodevelopmental disorder with gait disturbance, dysmorphic facies, and behavioral abnormalities, X-linked (OMIM:301094, 3/7)
- TCF20: developmental delay with variable intellectual impairment and behavioral abnormalities (OMIM:618430, 1/2)
- TCF4: Pitt-Hopkins syndrome (ORPHA:2896, frequent); Pitt-Hopkins syndrome (OMIM:610954, 2/6)
- TCIRG1: autosomal recessive osteopetrosis 1 (OMIM:259700)
- TCP1: intellectual developmental disorder with polymicrogyria and seizures (OMIM:621021, 3/4)
- TCTN1: Isolated Joubert syndrome (ORPHA:475, occasional)
- TCTN2: Isolated Joubert syndrome (ORPHA:475, occasional)
- TCTN3 (tectonic family member 3): Orofaciodigital syndrome type 6 (ORPHA:2754, occasional); Isolated Joubert syndrome (ORPHA:475, occasional)
- TDP1: Spinocerebellar ataxia with axonal neuropathy type 1 (ORPHA:94124, occasional); spinocerebellar ataxia, autosomal recessive, with axonal neuropathy 1 (OMIM:607250, 1/3)
- TDP2: Autosomal recessive cerebellar ataxia-epilepsy-intellectual disability syndrome due to TUD deficiency (ORPHA:404493, very frequent); spinocerebellar ataxia, autosomal recessive 23 (OMIM:616949)
- TECPR2: Hereditary sensory and autonomic neuropathy due to TECPR2 mutation (ORPHA:320385, occasional)
- TELO2: TELO2-related intellectual disability-neurodevelopmental disorder (OMIM:616954, 1/6); TELO2-related intellectual disability-neurodevelopmental disorder (ORPHA:488642, frequent)
- TERT: Meningioma (ORPHA:2495, frequent)
- TET3: Beck-Fahrner syndrome (OMIM:618798, 4/12)
- TFAP2A: branchiooculofacial syndrome (OMIM:113620)
